Organism: Danio rerio
Source: FishEnrichr library GO Biological Process 2018
Set type: genes annotated to a Gene Ontology biological process

Genes (9):
- ins (preproinsulin)
- insm1a (INSM transcriptional repressor 1a)
- insm1b (INSM transcriptional repressor 1b)
- mnx1 (motor neuron and pancreas homeobox 1)
- nkx6
- pax6b (paired box 6b)
- pdx1 (pancreatic and duodenal homeobox 1)
- rfx6 (regulatory factor X, 6)
- sox9b (SRY-box transcription factor 9b)

Gene list: enteroendocrine cell differentiation (GO:0035883)
